Therapeutic Target Database, discontinued target

Drugs by highest clinical status
Discontinued in Phase 1: UCL-2000; butabindide (inhibitor)
Investigative: (2S)-aminobutyryl-L-proline-(2S)-methylbutylamide (inhibitor); L-valyl-L-prolinamide (inhibitor); (2S)-aminobutyryl-L-proline n-butylamide (inhibitor); L-norvalyl-L-prolinamide (inhibitor); L-valyl-L-proline benzylamide (inhibitor); (2S)-aminobutyryl-L-prolinamide (inhibitor); peptide 4 (inhibitor); example 8 [WO1999033801A1] (inhibitor); (2S)-aminobutyryl-(R)-pipecolinic acid amide (inhibitor); L-norleucyl-L-prolinamide (inhibitor); (2S)-aminobutyryl-L-proline n-propylamide (inhibitor); (2S)-aminobutyryl-L-proline n-pentylamide (inhibitor); Alpha-methylalanyl-L-proline butylamide (inhibitor); (2S)-aminobutyryl-L-proline (R)-sec-butylamide (inhibitor); (2S)-aminobutyryl-L-proline isobutylamide (inhibitor); L-valyl-L-proline hexylamide (inhibitor); L-leucyl-L-prolinamide (inhibitor); L-isoleucyl-L-prolinamide (inhibitor)

Function: Component of the proteolytic cascade acting downstream of the 26S proteasome in the ubiquitin-proteasome pathway. May be able to complement the 26S proteasome function to some extent under conditions in which the latter is inhibited. Stimulates adipogenesis.
EC number: EC 3.4.14.10
Class: Peptidase
Synonyms: Tripeptidyl aminopeptidase; TPP2; TPP-II; TPP II; CCK-inactivating peptidase tripeptidyl peptidase
Gene: TPP2
Target: Tripeptidyl-peptidase II (TPP2)
